sepal development (GO:0048442)
Arabidopsis thaliana, miEAA, GO Annotations indirect mature

microRNAs (3):
- ath-miR160a-5p
- ath-miR160b
- ath-miR160c-5p
